Phenotype: abnormal brown fat cell differentiation
Species: Mus musculus
Database: Mouse Genome Informatics, Mammalian Phenotype annotations of single-gene genotypes
Description: abnormal or arrest of differentiation of cells from the thermogenic form of adipose tissue found in newborns of many species, including humans, and in hibernating mammals
Identifier: MP:0011170
Synonyms: abnormal brown adipocyte differentiation; abnormal brown lipocyte differentiation
Parent terms: is a abnormal brown fat cell morphology; is a abnormal fat cell differentiation

Genes whose perturbation gives this phenotype (3):
- Ffar4 (free fatty acid receptor 4): Ffar4<tm1(KOMP)Vlcg>/Ffar4<tm1(KOMP)Vlcg> PMID:27853148
- Taf7l (TATA-box binding protein associated factor 7 like): Taf7l<tm1.1Jw>/Y PMID:24876128
- Zfp516 (zinc finger protein 516): Zfp516<Gt(A044B05)Wrst>/Zfp516<Gt(A044B05)Wrst> PMID:25578880
